iron ion transmembrane transporter activity
Drosophila melanogaster, Gene Ontology annotations

Enables the transfer of iron (Fe) ions from one side of a membrane to the other.

Identifier: GO:0005381
Synonyms: iron cation channel activity; iron channel activity; iron transporter activity; transmembrane iron ion permease activity; transmembrane iron permease activity
Parent terms: is a transition metal ion transmembrane transporter activity
Child terms with annotated genes: ferrous iron transmembrane transporter activity (1)
Aspect: molecular function
Evidence codes: IBA biological aspect of ancestor; IDA direct assay; IEA electronic annotation; IMP mutant phenotype

Genes annotated directly (3):
- mfrn (mitoferrin): enables, IDA PMID:19453295; IEA
- Zip99C (Zinc/iron regulated transporter-related protein 99C): enables, IDA PMID:25006035
- Mvl (Malvolio): enables, IMP PMID:9390942; IBA
